# 2-(3-amino-3-carboxypropyl)histidine synthase complex

Organism: Macaca mulatta
Source: Gene Ontology annotations
Aspect: cellular component
Evidence codes: IEA electronic annotation

A protein complex capable of catalysing the transfer of the 3-amino-3-carboxypropyl group from S-adenosyl-L-methionine (SAM) to the histidine residue of translation elongation factor 2 (EF2), which is the first step in the biosynthesis of diphthamide. The complex is a Dph2 homodimer in archaea and a Dph1-Dph2 heterodimer in eukaryotes.

Genes annotated directly (1):
- DPH2 (diphthamide biosynthesis 2): part of, IEA

Identifier: GO:0120513
Synonyms: Dph1-Dph2 complex
Parent terms: is a transferase complex
